follicle-stimulating hormone receptor binding (GO:0031762)
Mus musculus, miEAA, GO Annotations indirect mature

microRNAs (5):
- mmu-miR-124-3p
- mmu-miR-19b-3p
- mmu-miR-297a-5p
- mmu-miR-30e-5p
- mmu-miR-7b-5p
